Organism: Mus musculus
Source: Mouse Genome Informatics, Mammalian Phenotype annotations of single-gene genotypes

Genes whose perturbation gives this phenotype (4):
- Ffar4 (free fatty acid receptor 4): Ffar4<tm1(KOMP)Vlcg>/Ffar4<tm1(KOMP)Vlcg> PMID:27853148
- C2cd5 (C2 calcium-dependent domain containing 5): C2cd5<Gt(IST12020E4)Tigm>/C2cd5<Gt(IST12020E4)Tigm> PMID:29378832
- Letmd1 (LETM1 domain containing 1): Letmd1<em1Mbp>/Letmd1<em1Mbp> PMID:34910916
- Plin3 (perilipin 3): Plin3<tm1.1Jbki>/Plin3<tm1.1Jbki> PMID:29440067

Phenotype: abnormal beige fat cell physiology
any functional anomaly of fat cells that are beige in color, thermogenic, and which differentiates in white fat tissue from a Myf5-negative progenitor
Identifier: MP:0020426
Synonyms: abnormal beige adipocyte physiology; abnormal beige brown adipocyte physiology; abnormal brite adipocyte physiology; abnormal brite cell physiology; abnormal brite fat cell physiology
Parent terms: is a abnormal adipose tissue physiology
